Organism: Schizosaccharomyces pombe
Source: PomBase single-locus phenotype annotations

Genes whose perturbation gives this phenotype (1):
- fan1 (fanconi-associated nuclease 1): fan1delta (deletion, cell growth assay) PMID:24192486

Phenotype: normal growth on mechlorethamine
A phenotype in which vegetative cell population growth is normal (i.e. indistinguishable from wild type) in a medium containing mechlorethamine.
Identifier: FYPO:0006348
Synonyms: normal cell population growth in presence of mechlorethamine; normal cell population growth on mechlorethamine; normal growth on 2-chloro-N-(2-chloroethyl)-N-methylethanamine; normal growth on bis(2-chloroethyl)methylamine; normal growth on HN2; normal vegetative cell population growth on mechlorethamine
Parent terms: is a normal vegetative cell population growth
